MP_ABNORMAL_URINE_ALBUMIN_LEVEL
Mus musculus, MSigDB 2026.2.Mm, Mammalian Phenotype Ontology

anomaly in the amount of albumin in the urine

Exact source: MP:0020153

Members (5):
- Asb4 (ankyrin repeat and SOCS box-containing 4)
- C3 (complement component 3)
- Col4a1 (collagen, type IV, alpha 1)
- Fgl2 (fibrinogen-like protein 2)
- Prkag2 (protein kinase, AMP-activated, gamma 2 non-catalytic subunit)
